Organism: Homo sapiens
Source: Probes & Drugs

Targets (4):
- ADRA2C (adrenoceptor alpha 2C): biochemical pActivity 7.68
- ADRA2A (adrenoceptor alpha 2A): biochemical pActivity 7.68
- PNMT (phenylethanolamine N-methyltransferase): biochemical pActivity 8.51
- ADRA2B (adrenoceptor alpha 2B): biochemical pActivity 7.68

Compound: SKF 64139
